# GOBP_GLUCOSE_IMPORT_IN_RESPONSE_TO_INSULIN_STIMULUS

Organism: Homo sapiens
Source: MSigDB 2026.2.Hs, GO biological process

glucose import in response to insulin stimulus

Members (5):
SLC27A1 SLC27A4 SLC2A4 TRARG1 ZDHHC7

Exact source: GO:0044381
